GO term: pseudopodium assembly
Species: Dictyostelium discoideum
Database: Gene Ontology annotations
Description: The assembly of a pseudopodium by rearrangement of the actin cytoskeleton and overlying membrane.
Identifier: GO:0031269
Synonyms: pseudopodium extension
Parent terms: is a pseudopodium organization; is a plasma membrane bounded cell projection assembly
Child terms with annotated genes: lateral pseudopodium assembly (3)
Aspect: biological process
Evidence codes: IEA electronic annotation; IGI genetic interaction; IMP mutant phenotype

Genes annotated directly (16):
- abiA (component of SCAR regulatory complex): acts upstream of or within, IMP PMID:28889942
- abpC (actin binding protein): acts upstream of or within, IMP PMID:1310321
- abpE-1 (actin binding protein E): acts upstream of or within, IMP PMID:16449327
- abpE-2 (actin binding protein E): acts upstream of or within, IMP PMID:16449327
- DDB_G0272811 (WASP-related protein): acts upstream of or within, IMP PMID:23791739
- hspc300 (component of SCAR regulatory complex): acts upstream of or within, IMP PMID:19228419
- phdA (PH domain-containing protein): acts upstream of or within, IMP PMID:11352940
- pikA (phosphatidylinositol-4,5-diphosphate 3-kinase): acts upstream of or within, IGI with pikB PMID:12062104
- pikB (phosphatidylinositol-4,5-diphosphate 3-kinase): acts upstream of or within, IGI with pikA PMID:12062104
- pirA (component of SCAR regulatory complex): acts upstream of or within, IMP PMID:28889942; IMP PMID:30393033
- pkbA (AKT family protein kinase): acts upstream of or within, IGI with pkgB PMID:36106016 | involved in, IEA
- pkgB (SGK family protein kinase): acts upstream of or within, IMP PMID:36106016 | involved in, IEA
- pten (3-phosphatidylinositol 3-phosphatase): acts upstream of or within, IMP PMID:12062103
- scrA (hypothetical protein): acts upstream of or within, IGI with wasA PMID:29191847 | involved in, IMP PMID:39332399; IMP PMID:9732292
- wasA (Wiscott-Aldrich syndrome protein): acts upstream of or within, IGI with scrA PMID:29191847 | involved in, IMP PMID:39332399
- wipA (WH2 domain-containing protein): acts upstream of or within, IMP PMID:16899512

Further genes annotated to more specific terms (3):
- gbpD (RasGEF domain-containing protein)
- DDB_G0285967 (C2 tensin-type domain-containing protein)
- acaA (adenylate cyclase)
